Primary HIV infection
Homo sapiens, Enrichr library DisGeNET

Set type: genes associated with a disease
Resource: https://www.disgenet.org

Genes (20):
CCR5 CD274 CD9 CHP1 GNE IFNA1 IFNA13 IL1RN IL2RA IL6ST IL7R IRF1 ISG20 KIR3DS1 LRPPRC NRSN1 TMED2 TNF TPPP TRBV20OR9-2
